Disodium selenite
Homo sapiens, DSigDB

Evidence: text mining of abstracts

Genes named with it (33):
- GPX1 (glutathione peroxidase 1): PMID 20933296, 24016452, 23194826, 20949376, 22451375, 23054868
- TNF (tumor necrosis factor): PMID 25087957, 25087957, 20937774, 24807686, 20122581, 22937747
- GLRX (glutaredoxin): PMID 20522499, 20522499, 20522499, 20833709, 23226364, 20408818
- INS (insulin): PMID 24406377, 22409398, 21890659, 20356667, 21633835, 21550372
- TXN (thioredoxin): PMID 25087957, 21670519, 20609914, 20609914, 22198265, 20495929
- ROS1 (ROS proto-oncogene 1, receptor tyrosine kinase): PMID 23638060, 24678036, 23158585, 22724008, 21742063, 23589036
- PRDX5 (peroxiredoxin 5): PMID 22033016, 19364381, 22177986, 22399733, 24397472, 24911085
- PDXP (pyridoxal phosphatase): PMID 25087957, 22594686, 23936512, 22530011, 24393022, 24393022
- LDHA (lactate dehydrogenase A): PMID 24183823, 21530204, 22071258, 23529067, 23395295, 21172973
- SELENOW (selenoprotein W): PMID 21519859, 22234495, 21331563, 21837452, 21170571, 22045056
- BCL2 (BCL2 apoptosis regulator): PMID 24515840, 23810797, 23589036, 21826611, 21659534, 21549092
- BTF3P11 (basic transcription factor 3 pseudogene 11): PMID 22033016, 22177986, 21739163, 22399733, 24074935, 24814575
- IL6 (interleukin 6): PMID 23442931, 23613334, 24807686, 24579724, 24579724, 24795303
- CYCS (cytochrome c, somatic): PMID 20937774, 20214874, 21659534, 23110128, 21549092, 24291358
- SOD1 (superoxide dismutase 1): PMID 21355303, 24528713, 23057329, 21647758, 23369933, 24479345
- IL2 (interleukin 2): PMID 24497946, 24807686, 24807686, 24814575, 22530011
- ALB (albumin): PMID 23677850, 22673206, 23387814, 23649368, 20229359, 23385851
- CASP3 (caspase 3): PMID 24515840, 23810797, 21739163, 23158585, 22949823, 21302808
- MPO (myeloperoxidase): PMID 24643367, 19681755, 22161289, 20717850, 24847462, 22170092
- F3 (coagulation factor III, tissue factor): PMID 21868048, 20356667, 21550372, 23378917, 24802949, 20377301
- GPX3 (glutathione peroxidase 3): PMID 21977730, 20629108, 25068390, 23611506, 24139503, 21190829
- TP53 (tumor protein p53): PMID 24515840, 20428765, 20428765, 20353787, 21826611, 22200533
- PRG4 (proteoglycan 4): PMID 23844613, 20624339, 20083162, 23481027, 20517655, 20517655
- VEGFA (vascular endothelial growth factor A): PMID 23613334, 21633835, 20122581, 22425635, 19940991
- HBB (hemoglobin subunit beta): PMID 24183823, 23677850, 23649368, 22476978, 20424929, 20229359
- ATP8A2 (ATPase phospholipid transporting 8A2): PMID 20977689, 23531834, 21511415, 22409398, 21742063, 24886740
- ISYNA1 (inositol-3-phosphate synthase 1): PMID 19932168, 22425635, 20358308, 24795303, 21618017, 24357923
- CBX8 (chromobox 8): PMID 20615620, 23204869, 23589036, 21549092, 21614726
- DECR1 (2,4-dienoyl-CoA reductase 1): PMID 20088709, 21670519, 21957893, 20810785, 24535002
- SLC7A1 (solute carrier family 7 member 1): PMID 20949376, 21935652, 21635889, 22886980, 21731375, 20566334
- CSPG4 (chondroitin sulfate proteoglycan 4): PMID 21948612, 19681755, 20624339, 23384997, 24931906, 24113570
- MMEL1 (membrane metalloendopeptidase like 1): PMID 24413471, 23844613, 23960120, 23960120, 23531834, 21684133
- REXO1L1P (REXO1 like 1, pseudogene): PMID 20933296, 21935652, 23204869, 24604150, 22712555, 22275806
